Phenotype: Cystinuria
Organism: Homo sapiens
Source: Human Phenotype Ontology gene annotations
An increased concentration of cystine in the urine.
Identifier: HP:0003131
Synonyms: High urine cystine levels
Parent terms: is a Increased sulfur amino acid level in urine

Genes with this phenotype in their diseases (6):
- PREPL (prolyl endopeptidase like): Hypotonia-cystinuria syndrome (ORPHA:163690, very frequent); 2p21 microdeletion syndrome (ORPHA:163693, very frequent)
- PPM1B (protein phosphatase, Mg2+/Mn2+ dependent 1B): 2p21 microdeletion syndrome (ORPHA:163693, very frequent)
- SLC3A1 (solute carrier family 3 member 1): cystinuria (OMIM:220100); Hypotonia-cystinuria syndrome (ORPHA:163690, very frequent); 2p21 microdeletion syndrome (ORPHA:163693, very frequent)
- SLC7A9 (solute carrier family 7 member 9): cystinuria (OMIM:220100)
- CAMKMT (calmodulin-lysine N-methyltransferase): 2p21 microdeletion syndrome (ORPHA:163693, very frequent)
- AASS (aminoadipate-semialdehyde synthase): Hyperlysinemia (ORPHA:2203, frequent); hyperlysinemia (OMIM:238700, 1/2); Saccharopinuria (ORPHA:3124, occasional)

Genes in whose patients this phenotype was looked for and not seen (1):
- PREPL : myasthenic syndrome, congenital, 22 (OMIM:616224, 0/1)
